Organism: Homo sapiens
Source: DisGeNET, all sources
Class: Neoplastic Process

Score below 0.1, mostly text-mined (9):
CD34, EWSR1, SMAD3, FUS, UBE2D1, NCOA1, NCOA2, AHRR, CREB3L2

Disease: Neoplasms, Fibrous Tissue
UMLS: C0206643
